HLH domain binding (GO:0043398)
Mus musculus, miEAA, GO Annotations indirect mature

microRNAs (31):
- mmu-miR-199a-5p
- mmu-miR-149-5p
- mmu-miR-146a-5p
- mmu-miR-3473b
- mmu-miR-146b-5p
- mmu-miR-138-5p
- mmu-miR-1896
- mmu-miR-217-5p
- mmu-miR-23b-3p
- mmu-miR-3083-5p
- mmu-miR-129-1-3p
- mmu-miR-29b-3p
- mmu-miR-129-2-3p
- mmu-miR-9-5p
- mmu-miR-3094-5p
- mmu-miR-34a-5p
- mmu-miR-204-5p
- mmu-miR-195a-5p
- mmu-miR-340-5p
- mmu-miR-1971
- mmu-miR-7b-5p
- mmu-miR-5127
- mmu-miR-3064-5p
- mmu-miR-22-3p
- mmu-miR-200a-3p
- mmu-miR-3085-3p
- mmu-miR-1981-5p
- mmu-miR-1a-3p
- mmu-miR-3110-5p
- mmu-miR-150-5p
- mmu-miR-5125
